magnesium ion homeostasis
Danio rerio, ZFIN single-gene phenotypes, by affected structure or process

Any process involved in the maintenance of an internal steady state of magnesium ions within an organism or cell.

Identifier: GO:0010960
Parent terms: is a monoatomic cation homeostasis; is a inorganic ion homeostasis
Aspect: biological process

Genes whose perturbation gives this phenotype (3):
- cnnm2a (cyclin and CBS domain divalent metal cation transport mediator 2a): (disrupted) TL + MO1-cnnm2a ZDB-PUB-140513-217
- cnnm2b (cyclin and CBS domain divalent metal cation transport mediator 2b): (disrupted) TL + MO1-cnnm2b ZDB-PUB-140513-217
- trpm7 (transient receptor potential cation channel, subfamily M, member 7): (decreased process quality) trpm7<b508/b508> ZDB-PUB-101011-25
